GO0071353 cellular response to interleukin 4
Homo sapiens, miEAA, miRWalk GO mature

microRNAs (11):
hsa-miR-1-3p hsa-miR-124-3p hsa-miR-132-3p hsa-miR-192-5p hsa-miR-193b-3p hsa-miR-215-5p hsa-miR-26b-5p hsa-miR-335-5p hsa-miR-34a-5p hsa-miR-615-3p hsa-miR-92a-3p
